TM6SF1 (Homo sapiens): relations recorded in curated interaction databases

TM6SF1 interacts with ELAVL4 (IntAct) [PMID 32814053]; FGFR3 (IntAct) [PMID 32814053]; GSN (IntAct) [PMID 32814053]; HTT (IntAct) [PMID 32814053]; MAX (BIND) [PMID 12808131]; MFF (IntAct/BioGRID) [PMID 32296183]; PEX5 (IntAct/BioGRID) [PMID 25416956].